Set: oral epithelial cell
Species: Homo sapiens
Database: Harmonizome dataset TISSUES Text-mining Tissue Protein Expression Evidence Scores
Set type: tissue
Association: protein-tissue associations from automated text-mining of biomedical literature
Measurement: association by text-mining

Genes (176):
DEFB4A, SPATS2, WDR91, CXCL8, KRT13, RBMX, PGLYRP1, CLDN15, TLR2, SLPI, F2RL1, NOD1, CDH1, KRT3, SIK1, TLR4, PRTG, IPO4, AMELY, AMELX, RPS23, PIK3R4, PRTN3, IL17RE, CCL5,
CAMP, NOD2, ADSL, KRT33A, DEFB103B, LOC102724852, MMP2, STATH, RNASE7, EXOSC10, MMP9, CD24, S100A8, IL1A, CCL20, TERT, PTGS2, TGFB3, SLURP1, S100A7, ICAM1, SH2D2A, TP53, CCL17, DSG2,
KRT6B, PAX9, RUNX3, FN1, CA9, CLDN4, MPEG1, DEFB103A, KRT4, SPG7, KRT14, ODAM, AMTN, PSMD10, IVL, TGM3, IL6, CDKN3, F11R, IL1B, ANXA1, TREM1, OCLN, TIMP2, PCNA,
CSF2, SERPINB5, CASP3, CYP1A1, TJP2, NFYB, MTNR1A, CST4, CD46, TUFT1, TGFB1, DSG3, NR1I2, WWTR1, PAK4, COL1A1, MKNK1, CYP1B1, CCND1, EGFR, BAG1, PITX2, CCL2, HRAS, S100A9,
XCR1, XCL1, PIM3, SMAD2, MMP1, CIDEC, CDH2, MYD88, DCN, LAMC2, HBD, BMP4, ELF5, FOSL1, CACNA1C, CCR5, ITGA6, TJP1, FLG, DSPP, DSC2, EIF4B, FOS, RAC1, MTHFR,
UPK2, IL17C, DEFB1, LY96, BCAM, KRT12, LOX, MTRR, HLA-DQA2, MUC7, GSTT4, GSTT1, CA6, HLA-DQA1, MGST1, CCNB1, HHAT, TLR3, SRY, PIM2, NANOG, GJA1, CXCR1, OR6C2, ABCG2,
ITGB1, AREG, RB1, HSD17B2, GALR1, HBB, FLOT1, HRG, NEO1, JUN, TP53INP1, TRPV2, TNF, MUC1, DCC, OPRK1, PRDM1, WNK1, FGF7, MMP3, ETS1, LGALS3BP, MEF2A, NMS, CYP24A1,
GP5
